oral cavity carcinoma in situ
Rattus norvegicus, Alliance of Genome Resources disease annotations

An in situ carcinoma of the oral cavity that is located in the epithelium. It is the most common cause of leukoplakia and associated with the development of squamous cell carcinoma.

Identifier: DOID:0050610
Parent terms: is a head and neck carcinoma; is a mouth disease; is a oral cavity cancer; is a in situ carcinoma
Evidence codes: IEA electronic annotation

Associated genes (1):
- Nuf2 (NUF2 component of NDC80 kinetochore complex): marker via orthology, IEA based on NUF2 (Hsa)
